Organism: Rattus norvegicus
Source: miEAA, GO Annotations indirect mature

microRNAs (1):
- rno-miR-125b-5p

microRNA set: positive regulation of inhibitory synapse assembly (GO:1905704)
